Cnot6l
Mus musculus, miEAA, NPInter mature

microRNAs (6):
mmu-miR-1948-3p, mmu-miR-1b-5p, mmu-miR-326-3p, mmu-miR-340-3p, mmu-miR-483-3p, mmu-miR-744-3p
